MSX1 (msh homeobox 1)
Homo sapiens, ChEA3 tissue library, ovary

Content: genes co-expressed with the factor in samples of this tissue

Co-expressed genes (300):
TUBE1, RPSAP48, TNPO1P1, PLD5, CECR2, MAPK6P4, RP11-325E5.4, RP11-617J18.1, RP11-10O17.1, GBP1P1, MYL6BP1, PKD1L2, RPSAP36, CIROZ, AC004953.1, RP11-58E21.1, NAT8, CARD14, PACRGL, SLC71A3P, TMEM161B, GJB7, AC018463.4, DUSP7, PRR27,
SAR1AP1, RP11-308D16.2, UBXN8, RBM22P13, HOXB13, ZNF596, ORC4, CPHL1P, RP5-1063M23.3, HMGN1P14, SULT1B1, WI2-89927D4.1, GPR52, SMYD1, AC005477.1, TSC1, DIPK2B, BIVM-ERCC5, NKAP, RP11-324H7.1, TUBG2, TBCK, CTD-2623N2.3, AC016582.2, RP11-697H10.1,
G6PC2, GDPGP1, RPSAP21, CTC-359D24.3, MAPK6P2, OR2T11, AC019178.2, SIGLEC30P, RP11-38O14.5, OR6J1, AC009967.3, RP11-618I10.4, HLFP1, TAAR3P, KCNJ3, RP11-545G3.2, RP11-790I12.6, ARL6IP1P2, RPL32P35, ST13P2, IL3, FRG2LP, SETP6, RP11-476C8.2, UGT1A12P,
RP11-1221G12.2, RP11-618N24.1, LRRN4CL, RPS4XP8, FGGY, IFIT6P, TEX29, GRHL3, RP11-472I20.6, ATP7B, RP11-571M6.15, CEP19, ANKRD7, KRT18P15, ACOD1, CFL1P5, RP11-151H2.3, NADK2, NEUROD1, ZNF583, MTND5P2, MLLT3, LRRC63, MRPL57P8, ADAM3A,
EIF5AP4, TUBB8P6, RP11-488C13.1, RPL7P35, AC013429.5, FAM90A11, RP11-429A20.2, RP11-35N6.6, LRRFIP1P1, FTOP1, RP3-472M2.2, EI24, UBE2D3P1, RP11-680L20.1, SLC25A48, VSIG1, CACNA2D4, CLVS1, FCN3, U47924.6, TMEM182, DNAJC30, RP5-1000K24.2, FAM227B, RPL17P17,
BICRA, SLC16A2, RP11-10A2.1, TBC1D13, ARGFXP2, ZNF302, METTL15P1, LPAR4, BOLL, RP11-346C16.1, TMEM220, SLC60A2P1, ILDR2, CTC-479C5.12, PAQR7, PLA2G4B, ENOSF1, MTND4P26, PHB1P2, PSG3, AC004386.4, RP11-404G16.2, TYRO3P, LRRC69, KRT18P9,
FOXI2, KIN, RPL21P122, SLC35D4, CTA-246H3.8, KCNJ2, PHB1P7, COX20, IVL, GOT2P2, AC005752.10, CAPN3, MTATP8P1, OPA3, NHP2P1, TPT1P5, TRGC1, CH17-53B9.2, CCDC163, TEX101, STMND1, GLT1D1, DNAAF4, RPL5P5, RP11-110J1.2,
HEPACAM, ADAMTS7P4, SKP1P1, FYTTD1P1, C3orf22, PRR18, MTND4P16, KLHL7, NCAPGP1, RP11-354K4.1, RNF223, ZFAT, LY6G5B, APOC4, RP11-345P4.6, GPM6A, GSC, LRRC46, HDIP1, ENO1P4, FTO, TMEM138, NCALD, KPNA5, RP11-114M5.1,
RPL7AP34, AC002310.17, FLJ42102, TRIM22, ZRSR2P1, TAGLN2P1, NDUFB5P1, SLITRK5, RP11-318A15.7, HSCB, GOT2, AC004945.1, NICN1, GPR37, AC073551.1, SLCO1B7, DR1, AC010287.1, RPL29P33, ZBTB22, NEUROD6, TAS2R31, NIFKP4, KDELR1, NME2P1,
ZFAND4, ACMSD, AC062016.3, SLC41A2, MT1B, DRD1, RP11-38O23.4, RP1-152L7.5, GOT2P3, HLA-DRB7, BOLA2P2, AC002069.5, NEK2P4, ERICH5, SLC7A14, SRARP, LDHAL6A, EVC2, AKAP7, ERCC4, GOLGA6L5P, THEM4, GLULP3, DMGDH, AGGF1P1,
PNN, ANKRD16, GS1-21A4.2, CTD-2104P17.1, PTCH2, ADAM32, PRR34, ADM2, TPH2, CSRNP3, MINAR2, SETMAR, USP21, NLRP8, HTATSF1P1, PHKA1P1, SPPL2B, ZCRB1, CRMP1, SLFN12L, ATP6V0A1, RPTN, MTCO3P13, SERBP1P1, GEMIN6,
USP17L10, RP11-489M13.1, KRT18P36, SPINK9, SLC24A2, RP11-305M3.2, MS4A4E, SYMPK, AP006285.1, AP006285.2, MTFR2, CEP250, AMDHD1, GEMIN2, DCAF8L1, FBXO24, RP11-392P7.1, STAT4, CIRSR, MIXL1, NABP1, CTD-2012J19.1, ZNF324B, FTH1P3, GRM8
